regulation of stomatal complex development
Arabidopsis thaliana, Gene Ontology annotations

Any process that modulates the frequency, rate or extent of stomatal complex development.

Identifier: GO:2000038
Parent terms: is a regulation of post-embryonic development
Regulates: regulates stomatal complex development
Child terms with annotated genes: negative regulation of stomatal complex development (7); positive regulation of stomatal complex development (3)
Aspect: biological process
Evidence codes: IBA biological aspect of ancestor; IGI genetic interaction; IMP mutant phenotype

Genes annotated directly (9):
- GTL1 (GT-2-like 1): acts upstream of or within, IMP PMID:21169508
- AT3G59350 (Protein kinase superfamily protein): involved in, IMP PMID:33909893
- SPCH (basic helix-loop-helix (bHLH) DNA-binding superfamily protein): involved in, IMP PMID:19008449; IMP PMID:25680231
- MAPKKK18 (mitogen-activated protein kinase kinase kinase 18): involved in, IMP PMID:26443375
- CLE9 (CLAVATA3/ESR-RELATED 9): involved in, IGI with HSL1 PMID:30518839
- AT1G20150 (Subtilisin-like serine endopeptidase family protein): involved in, IBA
- CLE10 (CLAVATA3/ESR-RELATED 10): involved in, IGI with HSL1 PMID:30518839
- STOMAGEN (stomagen): acts upstream of or within, IMP PMID:20149115
- ATSBT5.2 (Subtilisin-like serine endopeptidase family protein): acts upstream of or within, IMP PMID:25043023 | involved in, IBA

Further genes annotated to more specific terms (8):
BCA4 CA1 CHAL CYC3B CYCA2;3 EPF1 EPF2 IDD16
